Organism: Rattus norvegicus
Source: miRDB v6.0
Method: targets predicted by MirTarget, scored from 50 to 100; a score above 80 is most likely real

Predicted targets, score 80 to 90 (200):
Smc5, Haus4, Ypel5, Unc5c, Nap1l5, Capza1, Kxd1, Rad23b, Zup1, Sos1, Irs1, Dennd10, Lrrc17, Nedd4, Galnt2, Idh1, Ptp4a1, Ppp3ca, Kdm3a, Etaa1, Nfatc3, Ddx19b, B3gnt5, Gria2, Per2,
Foxb1, Rab4b, Dll4, Cfap68, Tmeff1, Niban3, Atp6v0d1, Maml1, Tfdp1, Slc35c1, Coq3, Itga6, Meox2, Arl13b, Rbm25, Dock7, Arf4, Ube2i, Dpy19l4, Abcg5, Pdcd10, Bmp5, Rps6ka2, Lrrc40, Fbxo42,
Ppfia2, Asah1, Atp6v1c1, Scara5, Tbl1xr1, Arhgef3, Terb2, Cyp2a2, Cbfb, Lin28a, Fkbp3, Adamts9, Plpp6, Kctd8, Ksr1, Ccdc43, Lrfn2, Cars1, Tmem175, Abl1, Scn9a, Gabarapl2, Itfg1, Tmed2, Zcchc24,
Gpm6b, Nus1, Nefl, Tdg, Wipf1, Tmem200a, Chst1, Lpar3, Nt5e, Cdc37l1, Zbtb39, Ntng1, Mex3b, Ebf2, Nkx2-2, Gucy2c, Fign, Cblb, Nav3, P2ry10b, Omg, Zdhhc21, Snx18, Crhbp, Dolpp1,
Vkorc1l1, Tasp1, Lefty1, Cmah, Necap1, Josd1, Hells, Dpy19l1, Usp47, Foxd1, Cnot9, Fst, Lrrc28, Siah2, Pcgf5, Kcnj6, Gnpda2, Snai1, Scn8a, Lrrc61, B4galt6, Garre1, Elmod2, Mboat1, Ppp3cb,
Rai14, Prl7a4, Ndel1, Atp2a2, Cul2, Calcr, P4ha2, Ppp4r4, Atosa, Zfp709l1, Sack1f, Sec61a2, Dsc2, Gnai1, Bcl2l11, Prickle1, Meig1, Zfp608, Myh11, Reep3, Mims2, Cyria, Exo5, Rab38, Pank3,
Mab21l1, Ubn1, 9330159F19Rikl, Atp2b2, Phtf2, Aff4, Lipi, Nhlh2, Gfpt2, Asb3, Ccnk, Slc38a2, Me1, Septin8, Ppp1r12a, Cables1, Becn1, Impact, Vip, Aida, Tenm3, Stag2, Nedd4l, Rab15, Man1a2,
Rab33b, Macroh2a1, Usp45, Gja1, Irx4, Camk2d, Smad1, Irf4, Ube2j1, Fam43a, Neurod1, Wdr82, Gtf2h4, Ednra, Fam110b, Mmd, Mtdh, Apaf1, Marchf6, Slc35d3, Snx10, Epb41l3, Syngr3, Lrrc8d, Ddit4

Predicted targets, score 90 to 100 (137):
- Rfx6 (regulatory factor X, 6)
- Tnrc6b (trinucleotide repeat containing adaptor 6B)
- Tnrc6a (trinucleotide repeat containing adaptor 6A)
- Rgs8 (regulator of G-protein signaling 8)
- Yaf2 (YY1 associated factor 2)
- Pde7a (phosphodiesterase 7A)
- Capn7 (calpain 7)
- Rab32 (RAB32, member RAS oncogene family)
- C9orf72 (C9orf72, member of C9orf72-SMCR8 complex)
- Ddah1 (dimethylarginine dimethylaminohydrolase 1)
- Mtx1 (Metaxin 1)
- Spast (spastin)
- Ppid (peptidylprolyl isomerase D)
- Scn1a (sodium voltage-gated channel alpha subunit 1)
- Extl2 (exostosin-like glycosyltransferase 2)
- Erlin1 (ER lipid raft associated 1)
- Ccnjl (cyclin J-like)
- Cyp24a1 (cytochrome P450, family 24, subfamily a, polypeptide 1)
- Bnip3l (BCL2 interacting protein 3 like)
- Slc12a6 (solute carrier family 12, member 6)
- Plppr4 (phospholipid phosphatase related 4)
- Stox2 (storkhead box 2)
- Il21r (interleukin 21 receptor)
- Tbc1d10b (TBC1 domain family, member 10b)
- Rimbp2 (RIMS binding protein 2)
- Rarg (retinoic acid receptor, gamma)
- Nsg1 (neuronal vesicle trafficking associated 1)
- Btnl7 (butyrophilin-like 7)
- Plch1 (phospholipase C, eta 1)
- Abcd2 (ATP binding cassette subfamily D member 2)
- Klf10 (KLF transcription factor 10)
- Grm3 (glutamate metabotropic receptor 3)
- Calu (calumenin)
- Sgcb (sarcoglycan, beta)
- Pawr (pro-apoptotic WT1 regulator)
- Osbpl8 (oxysterol binding protein-like 8)
- Ap3s1 (adaptor related protein complex 3 subunit sigma 1)
- Mitd1 (microtubule interacting and trafficking domain containing 1)
- Polr3e (RNA polymerase III subunit E)
- Katnbl1 (katanin regulatory subunit B1 like 1)
- Lhx8 (LIM homeobox 8)
- Celsr3 (cadherin, EGF LAG seven-pass G-type receptor 3)
- Rasd1 (ras related dexamethasone induced 1)
- Srsf7 (serine and arginine rich splicing factor 7)
- Mttp (microsomal triglyceride transfer protein)
- Mcf2l (MCF.2 cell line derived transforming sequence-like)
- Stk10 (serine/threonine kinase 10)
- Setd5 (SET domain containing 5)
- R3hdm1 (R3H domain containing 1)
- Fam117b (family with sequence similarity 117, member B)
- Slc15a2 (solute carrier family 15 member 2)
- Mfsd6 (major facilitator superfamily domain containing 6)
- Glcci1 (glucocorticoid induced 1)
- Tmem181 (transmembrane protein 181)
- Stk39 (serine threonine kinase 39)
- Desi2 (desumoylating isopeptidase 2)
- Gabrb1 (gamma-aminobutyric acid type A receptor subunit beta1)
- Chd1 (chromodomain helicase DNA binding protein 1)
- Rrad (RRAD, Ras related glycolysis inhibitor and calcium channel regulator)
- Col13a1 (collagen type XIII alpha 1 chain)
- Gli2 (GLI family zinc finger 2)
- Pik3cd (phosphatidylinositol-4,5-bisphosphate 3-kinase, catalytic subunit delta)
- Gnai2 (G protein subunit alpha i2)
- Adra2a (adrenoceptor alpha 2A)
- Cpsf6 (cleavage and polyadenylation specific factor 6)
- Exoc6 (exocyst complex component 6)
- Ccne2 (cyclin E2)
- Adam19 (ADAM metallopeptidase domain 19)
- Klhl20 (kelch-like family member 20)
- Slc7a10 (solute carrier family 7 member 10)
- Pip4k2a (phosphatidylinositol-5-phosphate 4-kinase type 2 alpha)
- Stim2 (stromal interaction molecule 2)
- Pcdh17 (protocadherin 17)
- Skp2 (S-phase kinase associated protein 2)
- Cyb561 (cytochrome b-561)
- Rundc3b (RUN domain containing 3B)
- Runx2 (RUNX family transcription factor 2)
- Afap1l2 (actin filament associated protein 1-like 2)
- Rapgef2 (Rap guanine nucleotide exchange factor 2)
- Spen (spen family transcriptional repressor)
- Mier3 (MIER family member 3)
- Prdm1 (PR/SET domain 1)
- Samd4a (sterile alpha motif domain containing 4A)
- Pfn2 (profilin 2)
- Gatm (glycine amidinotransferase)
- Capn5 (calpain 5)
- Snx16 (sorting nexin 16)
- Foxg1 (forkhead box G1)
- Scn3a (sodium voltage-gated channel alpha subunit 3)
- Ythdf3 (YTH N6-methyladenosine RNA binding protein F3)
- Ptpn13 (protein tyrosine phosphatase, non-receptor type 13)
- Brd1 (bromodomain containing 1)
- Ano4 (anoctamin 4)
- Ascc3 (activating signal cointegrator 1 complex subunit 3)
- Pgm1 (phosphoglucomutase 1)
- Snx33 (sorting nexin 33)
- Actc1 (actin, alpha, cardiac muscle 1)
- Btnl5 (butyrophilin-like 5)
- Chka (choline kinase alpha)
- Socs1 (suppressor of cytokine signaling 1)
- Pnkd (PNKD metallo-beta-lactamase domain containing)
- Six4 (SIX homeobox 4)
- Cth (cystathionine gamma-lyase)
- Sox9 (SRY-box transcription factor 9)
- Eed (embryonic ectoderm development)
- Xkr4 (XK related 4)
- Actr1a (actin related protein 1A)
- Rhebl1 (RHEB like 1)
- Gldc (glycine decarboxylase)
- Mbnl3 (muscleblind-like splicing regulator 3)
- Eml4 (EMAP like 4)
- Bnc1 (basonuclin zinc finger protein 1)
- Twf1 (twinfilin actin-binding protein 1)
- Sema6b (semaphorin 6B)
- Pptc7 (protein phosphatase targeting COQ7)
- Dnmt3a (DNA methyltransferase 3 alpha)
- Gabra5 (gamma-aminobutyric acid type A receptor subunit alpha 5)
- Slc35f1 (solute carrier family 35, member F1)
- Azin1 (antizyme inhibitor 1)
- Ccnt2 (cyclin T2)
- Ppp1r18 (protein phosphatase 1, regulatory subunit 18)
- Oxr1 (oxidation resistance 1)
- Ankrd17 (ankyrin repeat domain 17)
- Cep41 (centrosomal protein 41)
- Nfat5 (nuclear factor of activated T-cells 5)
- Myo9b (myosin IXb)
- Galnt3 (polypeptide N-acetylgalactosaminyltransferase 3)
- Scn2a (sodium voltage-gated channel alpha subunit 2)
- Ppp3r1 (protein phosphatase 3, regulatory subunit B, alpha)
- Snapin (SNAP-associated protein)
- Ankhd1 (ankyrin repeat and KH domain containing 1)
- Trpm7 (transient receptor potential cation channel, subfamily M, member 7)
- Elavl2 (ELAV like RNA binding protein 2)
- Arid4a (AT-rich interaction domain 4A)
- Rfx7 (regulatory factor X, 7)
- Polr3g (RNA polymerase III subunit G)
- Ptgfrn (prostaglandin F2 receptor inhibitor)

Transcript models since retired from RefSeq, score 80 or more (2):
NM_001106384, NM_001106635

microRNA: rno-miR-30e-5p
